Organism: Homo sapiens
Source: ChEA3 tissue library, other lower GI
Content: genes co-expressed with the factor in samples of this tissue

Co-expressed genes (300):
TAS2R14, TAS2R20, CBR4, ZNF107, ZNF441, PDE6C, AACSP1, ZFYVE16, POGLUT1, RBAK, ABCA11P, RNF138, TIA1, ZNF84, TIGD7, EFCAB7, PRMT3, CHML, G2E3, ZNF180, ZNF37BP, CCNJ, RBM26, ZNF510, ASB4,
ZNF354C, TRIM23, ZMYM1, WDR35, LECT2, SMC6, ALG10B, ATG4C, ELMOD2, ZNF721, ZNF254, CDH12P2, BCLAF1, ZNF92, ZNF443, ZBTB26, ZNF680, APLF, TRAPPC13, LRRC40, ZNF326, RCHY1, ZNF300, FGFR1OP2, THOC1,
ZBTB41, INTS2, CPSF6, TMEM106B, CRYZP1, FBXO3, ZDHHC17, ZNF17, FAM76B, ZNF420, NFYB, ZNF117, TRIM33, GNPDA2, ATRX, WDR5B, SFPQ, ZNF709, AC007000.10, USP45, KLHL7, DCAF17, MBTD1, ZPBP2, ORC2,
NAA16, SLC39A10, SLC25A36, SUV39H2, SOCS4, SMARCAD1, MTX3, TRNT1, DNAJB14, GGNBP1, ALG6, YTHDC2, ZNF736, SCRN3, MAP3K2, ZNF780B, CCDC14, CLK4, NHLRC2, CASD1, ERI1, NUDT13, ZBTB33, CEP85L, UBA6,
PTBP2, BIVM, TOP2B, RFX3, SYNCRIP, APPL1, POLE2, GXYLT1, PAXBP1, GEN1, ZNF184, GPBP1, PHF6, TENT2, ANGEL2, MARCHF7, IFT80, HECTD2, GABPA, N4BP2L2, ZNF41, TRMT13, PTAR1, RP11-192M23.1, MICU3,
EIF4E, GTF3C3, PARP11, ZNF678, PAN3, CLHC1, RP11-522B15.6, FAR1, PABPC4L, KANSL1L, PDIK1L, MATR3, CNOT7, RPE, RP11-526D8.11, ZNF182, DNA2, BNIP3P26, RCOR3, ZFP1, FASTKD2, AC008914.1, XPO1, IQCB1, ZNF181,
POLI, CTC-493P15.2, HACE1, EPM2AIP1, OXR1, ZBED8, FBXO11, DHX36, TADA1, SRSF10, RP11-586E1.1, FAM13B, CNOT6, GLYAT, ZNF260, CTDSPL2, SLFN12, SLC25A40, GOPC, AL596220.1, PRKD3, ATF2, PRPF40A, MIB1, ACSBG2,
GPR180, MYSM1, ADAM22, ZMYM2, WDR36, DMTF1, MRE11, PPWD1, ODR4, G3BP1, VPS54, SENP6, DZIP3, RBBP9, CCNC, NUFIP2, CARF, MANEA, EEF1AKMT2, SLC35A5, DDX6, CCNT1, RMP64, DCUN1D4, KATNAL1,
ZNF248, ETAA1, BNIP3P40, ZFAND4, SCAF11, MSL2, PUS7L, ZNF654, ZNF33A, CHIC1, DCUN1D1, PCNX4, PLEKHA8, FMR1, ZNF624, RP3-382I10.7, ERGIC2, TAF5, ZNF112, ZNF781, TASOR, SNX14, NEDD1, RC3H1, CARNMT1,
MINDY3, GPR85, HAUS6, EED, ICE2, PPM1L, ASF1A, RCBTB2, SOHLH2, ZDHHC21, CCDC82, RANBP6, IGIP, GCFC2, RP11-474D14.2, KRABD5, SAMD3, MAP4K3, ZNF25, MFSD8, TMX3, SPATA6, TRUB1, RP13-210D15.8, ZMYM5,
IPO11, TMEM167A, TUBE1, SGPP1, ZNF81, GTPBP10, ZBTB6, ZNF594, STAM2, UBA5, MIER1, RP11-536L3.4, ZBTB44, POT1, BMI1, GPR137C, ZNF572, ZBTB11, ZNF24, CTD-2623N2.3, CLOCK, MRPL42, TAF1A, XPO4, LTN1,
PRPF39, CMTM6, PCDHB12, USPL1, SNRNP48, CMTR2, FANCL, DPY19L2P1, RPS6KB1, CEP95, VNN3P, AEBP2, GTF2H2C_2, SLC22A16, NXT2, DIS3, C18orf54, RP3-468K18.6, ZNF253, FEM1C, AKAP11, GLIPR1L1, TEX35, RP1-290F12.3, PMS1

Transcription factor: ZNF195 (zinc finger protein 195)
